negative regulation of programmed necrotic cell death
Rattus norvegicus, Gene Ontology annotations

Any process that decreases the frequency, rate or extent of programmed necrotic cell death.

Identifier: GO:0062099
Parent terms: is a negative regulation of programmed cell death; is a regulation of programmed necrotic cell death
Regulates: negatively regulates programmed necrotic cell death
Child terms with annotated genes: negative regulation of necroptotic process (24)
Aspect: biological process
Evidence codes: IEA electronic annotation; IMP mutant phenotype; ISO sequence orthology; ISS sequence or structural similarity

Genes annotated directly (4):
- Nupr1 (nuclear protein 1, transcriptional regulator): involved in, ISS; IEA
- Atg7 (autophagy related 7): involved in, IMP PMID:30144448
- Nol3 (nucleolar protein 3): involved in, ISO
- Tmem215 (transmembrane protein 215): acts upstream of or within, ISO

Further genes annotated to more specific terms (24):
Adprs Arhgef2 Birc2 Birc3 Bok Casp2 Casp8 Cav1 Cflar Fadd H19 Map3k7 Mir101-2 Mir101a Mir214 Mir22 Mir221 Mutyh Peli1 Rbck1 Ripk1 Rnf31 Slc25a4 Ybx3
